Organism: Homo sapiens
Source: DisGeNET, all sources
Class: Mental or Behavioral Dysfunction

Score 0.3 or more (67):
- CYP2E1 (cytochrome P450 family 2 subfamily E member 1)
- NPY (neuropeptide Y)
- ADH1B (alcohol dehydrogenase 1B (class I), beta polypeptide)
- ALDH2 (aldehyde dehydrogenase 2 family member)
- DRD2 (dopamine receptor D2)
- ADH1C (alcohol dehydrogenase 1C (class I), gamma polypeptide)
- HTR2A (5-hydroxytryptamine receptor 2A)
- MMP2 (matrix metallopeptidase 2)
- OPRM1 (opioid receptor mu 1)
- SLC6A4 (solute carrier family 6 member 4)
- CRH (corticotropin releasing hormone)
- AKR1A1 (aldo-keto reductase family 1 member A1)
- DRD4 (dopamine receptor D4)
- F2 (coagulation factor II, thrombin)
- GAL (galanin and GMAP prepropeptide)
- APOE (apolipoprotein E)
- COMT (catechol-O-methyltransferase)
- EGFR (epidermal growth factor receptor)
- GABRA2 (gamma-aminobutyric acid type A receptor subunit alpha2)
- HFE (homeostatic iron regulator)
- MAOA (monoamine oxidase A)
- SNCA (synuclein alpha)
- TLR4 (toll like receptor 4)
- BMAL2 (basic helix-loop-helix ARNT like 2)
- ABO (ABO, alpha 1-3-N-acetylgalactosaminyltransferase and alpha 1-3-galactosyltransferase)
- ADH4 (alcohol dehydrogenase 4 (class II), pi polypeptide)
- ALDH1A1 (aldehyde dehydrogenase 1 family member A1)
- BDNF (brain derived neurotrophic factor)
- CNR2 (cannabinoid receptor 2)
- DRD3 (dopamine receptor D3)
- FN1 (fibronectin 1)
- FYN (FYN proto-oncogene, Src family tyrosine kinase)
- LDLR (low density lipoprotein receptor)
- POMC (proopiomelanocortin)
- SHBG (sex hormone binding globulin)
- TF (transferrin)
- TPH2 (tryptophan hydroxylase 2)
- CCKAR (cholecystokinin A receptor)
- CHRNA3 (cholinergic receptor nicotinic alpha 3 subunit)
- CHRNA5 (cholinergic receptor nicotinic alpha 5 subunit)
- FSHB (follicle stimulating hormone subunit beta)
- GABBR1 (gamma-aminobutyric acid type B receptor subunit 1)
- GABRA1 (gamma-aminobutyric acid type A receptor subunit alpha1)
- GABRG2 (gamma-aminobutyric acid type A receptor subunit gamma2)
- GATA4 (GATA binding protein 4)
- GGT1 (gamma-glutamyltransferase 1)
- GHSR (growth hormone secretagogue receptor)
- HTR1A (5-hydroxytryptamine receptor 1A)
- IGF1 (insulin like growth factor 1)
- IL17A (interleukin 17A)
- LHB (luteinizing hormone subunit beta)
- NPY2R (neuropeptide Y receptor Y2)
- NPY5R (neuropeptide Y receptor Y5)
- PDE4B (phosphodiesterase 4B)
- PDYN (prodynorphin)
- TAS2R38 (taste 2 receptor member 38)
- SLC6A3 (solute carrier family 6 member 3)
- TACR1 (tachykinin receptor 1)
- TACR3 (tachykinin receptor 3)
- TLR2 (toll like receptor 2)
- GALR3 (galanin receptor 3)
- MPDZ (multiple PDZ domain crumbs cell polarity complex component)
- TBX19 (T-box transcription factor 19)
- GPHN (gephyrin)
- SIRT1 (sirtuin 1)
- CDK20 (cyclin dependent kinase 20)
- TAS2R16 (taste 2 receptor member 16)

Score 0.1 to 0.3 (10):
- MMP9 (matrix metallopeptidase 9)
- ADH5 (alcohol dehydrogenase 5 (class III), chi polypeptide)
- ERCC1 (ERCC excision repair 1, endonuclease non-catalytic subunit)
- HDAC2 (histone deacetylase 2)
- MCM5 (minichromosome maintenance complex component 5)
- OPRL1 (opioid related nociceptin receptor 1)
- PENK (proenkephalin)
- RPL18A (ribosomal protein L18a)
- SPI1 (Spi-1 proto-oncogene)
- DDX53 (DEAD-box helicase 53)

Score below 0.1, mostly text-mined (79):
CLOCK, AFP, CRP, CYP3A4, NR3C1, AGRP, ANXA4, BMAL1, AVP, CCND1, BMP2, CACNA1C, CCK, CD14, CD81, CNR1, CRHR1, NCAN, CYP3A5, DAPK1, ACE, ENG, FAAH, FKBP5, GABRB3,
HCRTR1, HPX, HTR1B, IL6, IL10, KCNJ6, LEP, CYP4F3, SMAD2, MGMT, MMP1, MYC, NFE2L2, OXTR, PDE4A, PITX2, SMS, TFRC, TGFB1, TKT, TLR3, TNF, UROD, XDH, FZD4,
SELENBP1, ARTN, AKT3, SPACA9, CTRC, LPAR3, PHGDH, SLC17A5, NPC1L1, SPG21, GINS2, CCHCR1, HAMP, LGR6, FTO, MRGPRX3, MRGPRX4, GPR151, OXER1, GPRC6A, ANKK1, PCSK9, MRGPRX1, IFNL3, MIR200A,
MARCHF11, VN1R17P, GPR166P, LOC110806262

Disease: Alcohol abuse
UMLS: C0085762
